Disease: retinitis pigmentosa 84
Species: Xenopus laevis
Database: Alliance of Genome Resources disease annotations
Description: A retinitis pigmentosa characterized by onset of night blindness between ages 3 and 4 years and complete blindness as early as age 7 that has material basis in homozygous or compound heterozygous mutation in the DHX38 gene on chromosome 16q22.2.
Identifier: DOID:0112141
Synonyms: DHX38-RELATED CONDITION; RP84
Parent terms: is a autosomal recessive disease; is a retinitis pigmentosa
Evidence codes: IEA electronic annotation

Associated genes (2):
- dhx38.S (DEAH-box helicase 38 S homeolog): implicated via orthology, IEA based on DHX38 (Hsa)
- dhx38.L (DEAH-box helicase 38 L homeolog): implicated via orthology, IEA based on DHX38 (Hsa)
